Kmt2d (lysine (K)-specific methyltransferase 2D) (part 3 of 4)
Mus musculus, TFLink, small- and large-scale evidence

Targets, continued:
Mrps15 Vps52 Helz2 Vapb Pwwp3b Supt20 Phactr2 Irx2 Nup62cl Samd14 Brca2 Mydgf Fut8 H1f3 Yju2 Etl4 Ahnak Mrgpre Spcs3 Fosb Scfd1 D130043K22Rik Zfp995 Trpm5 Zfp217
Adm Dot1l Osmr Etv1 Errfi1 Insc Sctr Ucp1 Perm1 Traf3ip2 Tpbg Efna1 Acer3 Bpnt2 Dcxr Rpp38 Hrct1 Sugp2 Arhgef11 Vrk1 Sh3bgrl2 Rax Phgdh Senp1 Irak3
Onecut3 Rab3gap2 Zfp771 Tafa3 Rpsa Cep126 Zfp710 5730522E02Rik A730071L15Rik Madd Ccnb1ip1 Ildr1 Cass4 Ywhae Msi2 Itih5 Cyp4f13 Rubcnl H2ac7 Slc68a2 Abitram Gosr1 Mmgt1 Ndrg2 Insm1
Fra10ac1 Rac1 Sgk3 Col5a1 Cetn3 Rtl8b Ptprs Tsr2 Larp7 Sec61b Socs3 Ptch2 Ribc1 Med8 Lins1 Gch1 Fbxl21 Eno3 Amotl2 Pgghg Gm7008 Spryd4 Rpusd1 Commd4 Slc16a11
Gm6034 Pgm5 Plpp6 Entrep1 Atmin Foxm1 Gmppa Atp5pb Snx2 Ddx49 Adgrv1 Coq8b Plce1 Lta4h Atl3 Sbf1 Xrra1 Trim63 Tstd2 Btnl10 Polr3g Armc8 Map3k7 Dgki Uhmk1
Lhfpl4 Zbtb8os Kbtbd2 B2m Shld2 Trmt13 Gigyf1 Tmed8 Hs3st3a1 Rad1 Kdm6b Wdpcp Degs1 Gm14322 Plvap Gng12 Otub2 Zfr Ptrhd1 Ankle1 2510039O18Rik Tcf19 Rmp64 Sgf29 Ube2ql1
Ndufa10 Cdc123 Armh4 Dchs2 Gab1 Mvb12a Acadvl Pla2g3 Magohb Erich1 Gstp2 Polr2c Rpl34 Il17ra Pcdh9 Zfp740 Fryl Gprc5a Tbc1d16 Pax6 Ctla2b Limd2 H2ac10 Dguok Cep95
Snw1 Ncmap Matn1 Slc25a20 Osbp2 Pipox Rsrc2 Trpv2 Tbc1d31 Habp4 Spata31d1a Setd3 Atp8b1 Tgfbr1 Ubiad1 Irx6 Megf6 Abt1 Ociad2 Ube2e3 Rad51c Hprt1 Zcchc18 Spock2 Ghrh
Cfi Cplane2 Gfer Kctd5 Armc6 Ice2 Trappc8 Tut4 Gemin2 U2af1 Tefm Gm21974 Lypd6b Gm4792 Rom1 Lrig3 Nup88 Akt3 Plppr2 Ttyh3 Osbpl2 Actr6 Trnt1 Tada3 Stk16
Cops9 Cdc40 Itga2 Pip5kl1 Timm13 Rbbp8 Smtnl2 Ninj1 B230307C23Rik Vcf2 Mia2 Znrf3 Rnf144a B4galt2 Fnip1 Ctnna3 Sec31b Rhobtb3 Ggt5 Gpc2 Lemd3 Sema6b Shank3 Kansl3 Prkg2
Arhgef9 B4galnt4 Mrpl48 Hnrnpab Hsf4 Adrb2 Dpagt1 Mapk3 Ergic1 Skor1 Sin3a Tyw3 Dcaf5 Ap1b1 Fam53b Smpd2 Dnajc13 Kcng3 Cop1 Gpbp1 Mxi1 Asap2 Spata31 Gtf2i Zfp747l1
Ptdss2 Slc7a8 Epha1 Hdac6 Trim21 Net1 Rasal1 Pomk Gm527 Wdr37 Eef2k Stk11 Lrrc73 Lrtm1 Lss Pusl1 Gbp5 Shc4 Pi4k2b Nit1 Glra3 Mast1 Exoc3 Rnf141 Ifnlr1
Crtc1 Scp2 4930544D05Rik Atp4a Gle1 P2rx2 Zfp639 Dpp7 Efhd1 Pcdh15 Prickle3 Tpcn1 Nprl2 Nr4a1 Skic2 Gfap Rhbdl1 Tmem268 Ddx27 Cfap157 Psmc5 Unc119 Mcf2 Tnfaip8l3 Trip13
Mrpl43 Nkx6-3 Siah1b Pou3f2 Pxmp4 Slc16a14 Glmn Ankrd34b Eml2 Tsn Snx18 Pfkl Trim30a Nop53 Uso1 Clip3 Tecr Dsg2 Rpl22 Septin2 Epha6 Arl16 Atxn7l1 Cyb561d1 Arf3
Nol12 Trappc12 Sfxn2 Rtel1 Hspb9 Tmem39b Nhs Mrpl40 Adam23 4930558K02Rik Tnfrsf11a Tmem38b Mgst1 Adat1 Zfp677 Fhl2 Lsm6 Megf8 Qprt 8030474K03Rik Cystm1 Fli1 Rab23 Tlr12 Glrx3
Cenpl Psmc3ip Zfp830 Foxj3 Tada1 Lrrc41 Slc39a10 Slc5a5 H2-Q10 Dgat1 Reps1 Plcd1 Slc25a39 Tfap2c Ngb Usp38 Sgta Bsg Zmym3 Tef Rara Ackr3 Foxd2 Gorasp1 Tmem106c
Snx21 Ppib Wdr43 Sh3glb2 Scml2 BC106179 Map3k9 Sdhd Rpe Laptm4a Mfap3 Ctdspl Nop9 Arid1b Plekhd1 Zfp324 Tm9sf4 Xkr6 Acad9 Hcn4 Spata6 Sorcs2 Ttc8 Dcakd Tmem169
Snx15 Ctr9 Cdkal1 Rragd Tmem232 Entpd1 Smarcd2 Pard6b Spef1 Ctns Txnrd2 Dvl3 Cers1 Zfp768 Neil1 Pfdn6 Dnaja3 Mccc1 Tlcd1 Pla2g6 Runx3 Wbp2 Knl1 Tsacc Tep1
Dxo Ube2b Nnt Erlin2 Haus1 Ggh Glrx Mafg Rps10 Lrrc74b Fstl3 Cdk13 Prr36 Gabrb3 Reep3 Med25 Fbxl13 Adamts3 Fam78a Ccdc18 Alg3 Cables2 Trim24 Slc29a4 Ehd4
Gfm1 Il6ra Utp23 Ash1l Rims4 Elp5 Aifm1 Zfp27 Mtmr10 Clcnka Slc60a1 Aamp Ube2d3 Fam107b Egr3 Ehmt2 Rps12 Faxc Cdc26 Atr Rbak Tagln3 Eps8l1 Cct3 Ankib1
Dut Pam16 Khdrbs1 Fancc Mzt2 Trim17 Cenpu Mrpl1 Upf2 Tmem164 Vps16 Ubn1 Ubl4a Rpn1 Nup37 Atpaf1 Ccpg1 Catsper2 Zfp593 Tpmt Rrm2b Ssmem1 Acadsb Plpp1 Cela2a
Nol4 Eda Psd Tmed3 Gpha2 Camsap2 Klhdc8b Ppp1r14d Pspc1 Tmem154 Dlg4 Ypel3 Nacc2 Abhd13 Tagln2 Pfdn1 Rtn4r Pepd Dusp9 Msh6 Med10 Epdr1 Il6 Zfp653 Fahd1
Tfe3 Parg Numb Slc34a3 Plin5 Wbp1 Sdhaf3 Pip5k1a Cebpa Tmem47 Tll1 Mak Ift54 Rpa1 Pak1ip1 Arl2 Ankrd17 Timmdc1 Spopl Ercc6l Hcrtr1 Rasgrf2 Rmnd5b Dedd2 Rrp1
Krt15 Cpsf4 Nsdhl H2ac23 Siah2 Mtln Slmap Slc25a38 Fermt3 Zfp462 Slc17a7 Pfkfb3 Pik3c2b Blnk Pop4 Filip1l Abtb3 Vopp1 Prmt9 Kbtbd8 Ubxn11 Sox17 Mbtps2 Dyrk1b Ppt2
Fancg Fmo5 Nfkbia Sorl1 Gon7 Zfp687 Procr Serf1 Myl3 Pcdh8 Acsl6 Jmjd8 Ip6k1 Rnasek Actn2 Sf3b3 Kctd19 Cdx4 Col3a1 Ube2d1 Tymp Rabep2 Bcl10 Gm12830 Mogat1
Esyt2 Suv39h1 Mtpap D3Ertd751e Mmp19 Dnaaf3 Gm15446 Ndufb2 Fat4 Sack1h Eva1a Aldh6a1 Cd47 Cib2 Tmbim1 E2f7 Npm1 Neurl1a Rnf115 Snrpf R3hdm4 Ep400 Defb52 Abcc1 Vat1
Srgap3 Rps19 Myl12b Nrn1l Slc25a10 Tusc3 Kalrn Bin3 Ccdc38 Spsb1 Pamr1 Gm14325 Sh2d4a Arfgap3 Gtpbp6 Pfas Sh3bp2 C1s1 Pigf Mybbp1a N4bp2l2 Dab2ip Foxf1 Casp9 Clk2
Kcnh8 Lrp6 Mob4 Tmc7 Septin3 Ube2q1 Slc24a2 Gdap1 Taar2 Celf2 Trmt44 Mknk2 Tmem119 Nup58 Rab25 Aftph Vps54 Pyroxd2 Zc3h13 Gzme Vps37c Cebpe Derl2 Tdrd12 Prdm11
Zscan26 Enkd1 Eef1e1 Pcdhga6 Serpinf1 Atg13 Nmnat3 Kcnk2 Itsn2 Wnt11 Dus2 Gls Slc12a4 Pramel13 Zfyve19 Abcb10 Cdc37l1 Ttc13 Xrcc3 Nsun6 Clasp1 Pdhb Chaf1b Ptger3 Acad8
Pafah1b1 Foxf2 Hexim1 Mtus1 Sparc Shq1 Gna14 Tzmp1 Gm21992 Lrrc58 Rpia Camk2n1 Gbe1 Gm10699 Swi5 Rasl11b Nptn Vps9d1 Ccdc14 Jade2 Pigv Socs7 Pidd1 Pccb Gstm6
Lsm12 Ift43 Slc9b1 Lamtor1 Cnpy2 Dennd10 Ripk2 Nfasc Impact Cplane1 Fam151b Ado Fbl Sel1l Akt1s1 Ccdc42 Slc4a8 Pstk Kif5c Map2k3 Ndufaf3 Ago1 Ripor3 9330159F19Rik Paqr7
Calm2 Ptpn22 Irf9 Cbfa2t2 Tbc1d24 Rps6ka2 Pmis2 Cxcr3 Dpys Nptxr Sp9 Nhlrc2 Krt86 Trim12c Kdm7a Rab18 Psme3ip1 Dpysl5 Champ1 Rec114 Slc2a6 Ndufa2 Ttbk1 Gng2 Slc4a7
Fam241b Gjb4 Snai3 Sulf2 Eif4g2 Ing5 Folr1 Trim13 Lamp5 Ccdc34 Pon3 Elmo3 Mrpl35 Scara5 Rfx4 Spock1 Sema6d Slc66a2 Prickle4 Unc93b1 Cbll1 H3-3a Foxn3 Uprt Apln
Tmtc2 Stk40 Apbb3 Hk2 Metap1d Sec63 Kmt2a Fnbp1 Septin1 Rundc3a Nt5dc3 Anxa8 Id2 Rasgrp3 Agbl3 Rae1 Cacng5 Mtss1 Rnf126 Slc6a19 Slc25a13 Tctn3 Slc25a43 Decr1 Ubl7
Tbcd Plk2 Drc10 Crisp2 Egln1 Rin1 Limch1 Htr5a Cenpw Plpp7 Synj2bp Apba2 Exoc6 Tnfrsf12a Urgcp Prkar2b Rtn2 Ptdss1 Rnf123 Stard5 Lbhd1 Abhd17b Xpo6 Cmip Gad1
Pbrm1 Col23a1 Hgh1 Smc1b Zfp994 Grb10 Ccdc162 Kcnk12 Lingo3 Ddn Rnd3 Pxdn Col12a1 Hoxb9 Pelp1 Rps26 Slirp Appbp2 Lefty2 Pop7 Dusp23 Yipf6 Pitpnm1 Clmn St6galnac3
Abhd14a Etfb Cnpy1 Inhbe Foxj2 Ubald1 Commd1 Eif3a Flnb Appl2 Fbxo24 Slc24a5 Pabpc1l Kcnc1 Cwf19l2 Tollip Nek11 Fam217b Krtap4-25 Hsf1 Cav2 Aar2 Ssbp2 Actn1 A930033H14Rik
Ppp1r12a Rack1 Dtx3l Ccdc125 Prss35 Kif14 Pin4 Lrp5 Dnajc21 Ckb Pigm Smim8 Adra1b Nop2 Mpzl3 Sema6c Jak3 H2ac4 Rabl3 Thoc2l 9130008F23Rik Mcm6 Tle3 Ccdc106 Slc1a4
Ppp1r37 Dennd6a Gins4 Pdpr Fbxo17 Slc38a7 Ascc3 Rragc Litaf Tmem178b Ccdc158 Dmbx1 Mycn Rnf38 Gpd2 Nudt17 Rcn3 Mpp2 Strbp Acot13 Cemip Tti2 Pyroxd1 Ccbe1 Mrps18b
Slc19a1 Ank Larp1b Orc4 Chst14 Cmklr2 Alg12 Ssbp4 Rab13 Lcn2 Rpgrip1l Nucb1 Dpyd Gnb4 Pstpip1 Esr2 Efhb Nhlrc1 Selenoh Psma5 Gbp7 S100pbp Rsl1 Tmem192 Katnal2
Enpp1 Nudt12 Ect2 Bcl2l1 Pmpcb Proser2 Calcoco1 Rnf181 Cntf Txndc17 Uqcc3 Mmp14 Pnpt1 Socs4 Wwp1 Nf2 Amdhd1 Hnrnpk Xrcc5 Mtarc2 Enpp2 1810062G17Rik Lamtor2 Eps15 Cox6b2
Tedc2 Chrd Dennd4a Igsf9b Rras As3mt Polr3h Igf2r Kctd6 Depdc7 Hic2 Gcnt1 Nipsnap3b Polr3b Tspan7 Nr3c2 Ogfrl1 Gpx2 Aspg Irx1 Robo1 Ddx51 Elof1 Dync2h1 Mpc1
Wfs1 Drd4 Pkp3 Rnf168 Tbrg4 Dph6 Pfkfb2 Elac1 Adra2b Tmem131 Vps41 Rhog Zfyve21 Rac3 Trp53 Chid1 Ccdc71l Rpl12 Agrp Pik3ip1 Zfyve9 H2bc3 Cilk1 Ino80d Pik3r3
Ptprk Zfp598 Pou3f1 Nedd4l Naa10 Atp8b3 Inpp5d Hnrnpa1 Agfg1 Comp Ccdc137 Arl15 Pdss2 Sec62 Hnrnpc Zfp998 Rcn1 Stim2 Ift52 Ptpn18 Nek5 B4galt4 Myof Lin37 Neurog1
Coro6 Fundc1 H2bc27 Dnai7 Ppil2 Nom1 Tnfsf13 Rad9b Ccdc12 Tob2 Kcnn2 Adk Cep135 Klc3 Slc27a1 Ovca2 Tmem158 Pggt1b Wdr93 Sdk1 Rnf8 Hacd4 Commd5 Dkc1 Mia
Caps2 Tbcc Nsfl1c Zfp385c Mrps28 Zfp708 Zfp882 Rab17 Zfp518b Ldlrad4 Numbl Wipf1 Myo15b Trbv31 Pigp Cacna2d4 Ddx39b Spin1 Prpf4 Fn3krp Lrrtm1 Sf3a1 Uqcrb Speg Tox4
Mog Adcy3 Lcn5 Meox1 Hadhb Cbfa2t3 Galnt6 Acer2 Slain1 Fbxl4 Rufy2 F8 D2hgdh Plag1 Cacfd1 Fzr1 Oser1 Npepps Aprt Cryga Hist1h2ap Smagp Mars1 Cep72 Defb36
Macrod1 Smarcd1 Bicdl1 Fstl4 Kcnc4 Vav1 Ift140 Ckap5 Zfp512 Sgsh Pdp2 Guca2a Fbxl7 Kcna3 Fam181b Adam5 Ppp1r1a Lgi2 Ift27 Cdh4 Naa16 Jpt1 Sptssa Fkbp11 Mzf1
Lynx1 Hyal2 Kif26a Cdkn1c Pax7 Tmem140 Rpl32 Taf1a Zfp69 Nccrp1 Bdkrb2 Trabd Csrnp2 Hmces Bmp8a Synm Clstn3 Egfr D5Ertd579e Cops7b Rnf214 Selenov Nmnat2 Sh2b2 Usp5
Tnfrsf23 Adipor1 Phldb1 Itpripl2 Gpatch2l Tmem131l Mapkbp1 Mfsd6l Drg2 Fzd2 Selenom Zfp600 Icmt Igbp1 Ube2v1 Mrpl44 Nrp2 Zfp655 Cacng7 Aqp5 Mob3c Prxl2a Kit Ythdc1 Arl13b
Ddx23 Nfkb1 Timm10 Pcp4l1 Rassf8 Slc9a2 Ewsr1 Slc2a12 Adam17 D630039A03Rik Rida Dnajc8 Gm8113 Hebp1 Maip1 Arl3 Zdhhc4 Shb Cenpc1 Wdr33 Prox1 Pole4 Nim1k Dctn5 Ncf2
Zbtb39 Taf5 Gas7 A330017A19Rik Pbk Me3 4931422A03Rik Tmem203 Tbc1d32 Misp Disp1 Sardh Cyb561 Rin3 Trappc6b Washc3 Map4k5 Llph Mier1 Phf23 Shcbp1 Prkaa2 Slit1 Naa60 Wnt3
Styxl2 Nupr2 Dennd1a Enox2 Fgfr1 Zfp770 Pyurf Mapk1ip1l Atp11a Krt75 Dppa3 Ferry3 Asic4 Il1rl2 Man1a2 Tram2 Ppp1r14a Tnfrsf25 Hipk4 Arl10 Slc7a10 Map3k12 Ngdn Tmem132c Lsm14b
Insig1 Get4 Olfml2a Slc4a5 Avl9 Deup1 Sesn3 Fcna Ift70a2 Lrrn4cl Cisd2 Abcc4 Papolg Atp5f1a Il10 Arf1 Rhbdf1 Itpkb Prr7 Psmb8 Them5 Ciz1 Mcoln3 Pcna Gdf1
Gpr15lg Pts Vwa8 Rnf39 Zfp937 B230217C12Rik Zfp719 Ak2 Chd1 Zfp459 Mapre2 Cln8 Hnrnpul2 Cxcl16 Mrps24 Marchf8 Tnfrsf13c Otulinl Mlxipl Smc4 Carmil3 Dennd1c Tgoln1 Dad1 Cdip1
Plch2 Pcgf3 Arhgap29 Septin6 Myzap Zeb1 B4galt5 Lix1 Dnajc15 Cmtm4 Draxin Zfyve26 Ccnf Ptgfr Fndc1 Tnk2 Atp6v1e1 Snx10 Ess2 Parp6 Nudt14 Nudt13 B3galt6 Kif13a Trim45
Mnmip1 Pcnx2 Alk Rnf216 Rps27 Vps28 Ablim2 Kcnk6 Polg Fbxo28 Smad1 Ap4m1 Trp53inp2 Ythdf2 Rbm27 Blm Pou4f2 Sbk1 Zfp11 Ibtk Pcgf6 Cwh43 Pms2 Rsbn1l Dync1h1
Ipo13 Mrpl57 Slc25a33 2810408A11Rik Lrrc27 Akap5 Ift172 Nfatc3 Arf2 Drosha Adamts5 H2az2 Tufm Fam89a Slc26a6 Chmp2b Pcolce2 Smarcd3 Gata6 Slc35a2 Slc8b1 Extl2 Ddx50 Ptpn3 Slc27a6
Prxl2c Cyp1b1 Sik3 Phykpl Puf60 Timp3 Antxr2 Azin1 Klhdc4 Tmem70 Fam193b Kmt5c Eml4 Hsd17b10 Tnfsfm13 Vegfa Slc16a5 Sycn Arrdc1 Cenpv Chpf2 Zmynd8 Zbtb16 Tdrd5 Mnx1
Shank1 Or2i1 Pkd1 Fdps Fsd1 Xtbd1 Gem Ugt1a6a Cldn15 Ino80 Rdh13 Edn2 Bbc3 Cibar2 Sostdc1 Inpp4b Eprs1 Exoc6b Capzb Adamts14 Prdx6 Ido1 Snap25 Srrt Notch4
Thop1 Prodh2 Kcnj8 Spef2 Zdhhc15 Sgpp1 Vamp2 Atox1 Stard8 Mfge8 Pced1a Ca3 Gask1a Syn3 Pierce2 Trib1 Gabbr1 Extl3 Iqgap1 Gm3336 Itgb3 Ints14 Palm Morn1 Apex1
Aak1 Zbed4 Lpar3 Lmbr1l Aldh3b1 Stxbp5 Cmss1 Ncoa6 Nono Trmt5 Hmgxb4 Ak7 Usp10 Tph1 Six1 Plk3 Podn Hspa9 Tle6 Osgep Ptpn12 Mien1 Med30 Ate1 Nfatc2
Trappc3 Gmcl1 Lpar5 Ywhag Dclk3 Zfp428 Tmem221 Tnks H6pd Abca8b Pcdhgc4 Lats1 Txlng Rbm12 Uaca Pex26 Zbtb41 Cast Aire Adamts18 Smim7 Tmem132e Glyr1 Tspoap1 Flywch2
Gapvd1 Hecw2 Usf2 Dbt Smim13 Dhh Omd Creb3l2 Sc5d Dock7 Timm50 BC025920 Adamts19 Eif2a Glrp1 Zbtb11 Itgb3bp Zfpl1 Dpm3 Abca14 Tor4a Rgs11 Shf Mllt3 Terf1
Zfp451 Kcnab3 Pcid2 Os9 Plagl2 Naxd Srr Fxr2 Kyat1 Acsl3 Itm2a Nubp2 Nynrin Rab14 Tfg Parl Scel Lpar2 Arap2 Ebf1 Alg9 Ndufb10 Apon Nipbl Rgs2
Abracl Cfap299 Rab5if Tmed5 Rnf11 Tmem238 Ahcyl2 Pdzd4 Sdad1 Baz2b Itga2b Cflar Cldn10 Ap3b2 Prdm14 Cep41 Senp5 Xxylt1 Cachd1 Ereg Tmem161b Pola2 Zfp526 Pnisr Acot6
Zfp119b Gm21969 Prkcg Ano9 Zfp575 Map3k10 Sass6 Ube2h Ndrg4 Efcab7 Gen1 Tdrd7 Cdkn2b Rufy4 Abhd16a Gxylt1 Cul1 Klhl1 Cpt1c Slc15a1 Matr3 Dpp3 Cyp39a1 Nt5e Nags
Pir Gprasp1 Mgat1 Pex11a Ccdc102a Slit2 Mdfic Dusp3 Lin7b Coq8a Creb3l4 Prkag1 Igf1r Cog1 Vps26c Foxq1 Mfsd8 Lmod3 Lman2 Zfp207 Cd248 Gtf2a1 Msi1 Rad51ap1 Kdm8
Camkv Klk1b22 Ly6e Mrpl2 Fam220a Zfp7 Prokr2 Gpr19 Robo2 Ago2 Hexa Rpgr Ubac1 Spast Shisa4 Anxa2r2 Art5 Cdkn2a Ndufv1 Ireb2 Ccnk Cep83 Phospho2 Timm8b Cnga3
Samd12 Natd1 Tet2 Naa50 Trex1 Gsta4 Hoxd13 Afap1l1 Napsa Ints11 Fkbp14 Nudt5 Cry1 Ankrd6 Bcl7b Aard Odad4 Ly75 Nt5c1a Pcgf5 Pop5 Mtrf1 Upf3b Eme1 Nipsnap1
Slc30a5 Tmtc3 Naaa Osr2 AU015836 Etnk2 Ncaph2 Rhov Pof1b Slc35f3 Wdr18 Septin9 Mtif2 Sclt1 Zswim9 Stk38 Rbm34 Tent5b Cfap97d1 Zfp619 Uckl1 Zfp579 Selenot Usp47 Mx2
Sec23ip Fbln2 Zbtb18 Slc16a1 Stard3 Bnc2 Arf4 Mctp2 Psmd7 Sanbr Syt7 Spryd7 Brix1 Zdhhc18 C2cd2l Lrguk Hcfc1 Aqp9 Slc2a4 Ano8 Dscam Ercc4 Wdr45b Naa12 Fem1c
Proser3 Has2 Zfp786 Izumo4 Ubald2 Krt19 Rad54l2 Rwdd4a Tmem170b Egln2 Fgl2 Fbxo43 Naa38 Mus81 Rap2a Faah Sack1e Rpl3 Efs Dnai2 Slit3 Macroh2a1 Nr0b1 Id1 Calml4
Synrg Dctpp1 Tmem60 Usp6nl Itm2b Il12b Rab5c Tmem45a Jun Ercc5 Gfra4 Il2ra Trdmt1 Bcor Slc9a7 Tmem98 Selenoi Gng8 Sigmar1 Insl3 Klhl9 Hbs1l Rpl29 Gpatch2 Nckipsd
Svip Prmt7 Wnt6 Axin2 Rpl24 Trim72 Tmeff1 Nhsl2 Cx3cl1 Serp1 Dennd2b Ccser1 Slc8a2 Trip10 Foxp2 Nsf Rhbdf2 Pwwp2a Etfdh Gria4 Sirt2 Tmem184a Bag2 Zfp384 Dhx38
Rbm17 Chst15 Rbbp4 Phlda1 Ktn1 Adrb3 Dhx58 Rnf128 Otub1 Resf1 Arcn1 Mrgprg Nudc Cacna1c Mcm7 Srek1ip1 Chtop Fam184a Nup153 Best1 Renbp Kdm5c Nkx2-4 Psme4 Ankrd53
Dab2 Crebl2 Ctsa Plekhg5 Lnpep Snai2 Vps29 Gprin1 Dars1 Tmem240 Loxl4 Ints12 Pla2g5 Tekt1 Scoc Usp28 Pld3 Arrdc4 Cspp1 Ankle2 Actr1b Psme3 Cdyl2 Coq3 Cct7
Scrn1 Foxd1 Lypla1 Sema6a Gjc2 Pcdh11x Tgfb1i1 Sf1 Cnpy4 Traf2 Tnfsf13b Klhl13 Siral2 Scaf8 Abcg1 LTO1 Npepl1 Plxdc1 Dcaf8 Zmat4 Mat2b Ankrd24 Tst Slc35g1 Hdac8
Mrtfb Fgfr2 Ddx54 Gnpda2 Mrgprf Cxcl12 Gm28557 Zrsr2-ps1 Dtnbp1 Slc39a3 Dnah6 Gadd45a Pias2 Tspan15 Brpf3 Bcdin3d Trmt61a Mex3d Lactb2 Sfxn5 Pdia3 Selenok Pcdhac1 Pitx2 Stag3
Plekhh1 Cryba2 Nicn1 Jag2 Pitpnc1 Prrc2c Duox2 Tmem129 Trappc6a Msto1 Khdc4 Kbtbd11 Ccdc138 Wscd2 Synj1 Tmem18 Nova2 Ndc1 Col7a1 Ptcd2 Cblb Gm5141 Mical1 Ablim1 Gli3
Exosc5 Sec61g Bcl3 Cep128 H2ax Hvcn1 Garnl3 Baz2a Slc5a3 Ermp1 Naa35 Chd4 Bltp3b Pip4p1 Inpp4a Fastkd2 Ro60 Reep6 Cct4 Col26a1 Cfap73 Cbs Gnb2 Prelid2 B3glct
Eif3j2 Rps6 Prag1 Ints8 Kat6a Ttc33 Tpd52 Dhdds AI854703 Atat1 D16Ertd472e Hoxc6 Whr1 Tmem270 Gcm1 Bbs9 Map4k3 Adamtsl5 Pde7b Ell3 Pls1 Ephx2 Rph3al Gm5468 Xrcc2
Susd3 Rmc1 Adgrb3 Clock Fam171a1 Ralgps1 Rfc5 Trim36 Tm7sf3 Ubr3 Tusc1 Rsph1 Myh7b Cdc42bpa Psmd8 Aox4 Coq9 Gk5 Bmyc Nrip1 C2cd3 Myo1d Ddx25 Ern1 Prkch
Rdh11 Tbx18 Blvrb Bub1 Szrd1 Vcf1 Trmt1l Gtpbp10 Oxsr1 Dpf3 Fscn1 Kars1 Ralgds Psg16 Lingo2 Cpsf4l Slc7a15 Gdpd5 Rhpn1 Mthfsd Grik4 Prss23 Mcidas Prickle1 Mrpl12
Kdm4b Tfrc Vdr Ripply3 Rassf1 Rnps1 Pigg Oscp1 Mtmr2 Zfp784 Coq4 Fads3 Mecom Nin Mpdu1 Tyw5 Atad3a Gprasp2 Col9a2 Supt7l Lrrc46 Cryge Mast4 Gtf2f1 Pygm
Ptpn9 Paqr6 Homer3 Pbx3 Supt6 Garre1 Smad7 Cd81 Hnrnpa3 Rexo1 Nlgn2 Pitrm1 Kcnj16 Spata17 1700001O22Rik Pitx1 Map7d1 Coq6 Ptov1 Cisd3 Med21 Mapkap1 Tmem138 Qrich1 Samhd1
Ctsf Ltk Akap8 Ikzf5 Ccdc163 Ccdc30 Cntnap5a Pacc1 Frmd4b Garin5a Cdr2l Hipk3 Tsc22d1 Glb1l Asb3 Ergic3 Cysrt1 Dpy19l1 Zfat Ctnnd1 Rbbp7 Itpka Isl2 Klhl29 Vhl
S100a1 Trpc4ap Wdr7 Ubl5 Gm9978 Slc26a5 Klhl23 Map2k4 Anapc1 Krcc1 Ppp5c Dcp1a Bdh2 Uggt2 Atg16l1 Ing2 Map1s Ctla2a Iffo1 Mink1 Itfg2 Cdk18 Tpd52l1 Cox4i1 Duoxa2
Ndufaf8 Fnbp4 Dpp4 Tmem86a Cox7a2 Itga10 E230025N22Rik Esd Slitrk5 Id4 Nrbf2 Inpp5b Cul9 Ccdc136 Cntrob Zfp558 Phyhipl Erp44 Gdf3 Rnd1 Ca13 Ccdc184 Ggps1 Or4x6 Arhgef12
Abhd11 Mrps33 Rabl2 Chchd7 Zc3h15 Nifk Six4 Smad4 Cldn22 Lemd1 Rnaseh2c Tomm40 Rgs17 Ipo7 Cubn Stbd1 Gdf6 Celsr3 Crat Zglp1 Tacc1 Mcm2 H2-T24 Ddx60 Tdp1
Mxd1 Arhgef4 Ercc3 Epb41l4b Ca7 Rcbtb2 Tmem41a Cxcl17 Rfx1 Mob2 Pwp1 Oasl1 Gsx2 Cstf2t Snap23 Hspb6 Mtmr11 Btc Krit1 Csnk2a1 Tor1aip2 Fgf15 Cfap206 Usp30 Stmn2
Pip5k1c Ptprb Rapgef2 Mrps30 Uqcc6 Synpo2 Lpin3 Socs6 Zfp580 Rprml Ldhal6b Psmd1 Nek4 Irf6 Pde4c Ripor2 Trf Ppp2r2a Dus4l Fam216a Eif4enif1 Ap1s2 Fyttd1 Spag7 Ccdc39
Ap2s1 Esf1 Slc35b4 Trim7 Casp8ap2 Raly Serbp1 Abcb1b Mrpl50 Edar Abcb1a Mapk15 Map2k1 Ccnt2 Qrsl1 Slc6a11 Kcnf1 Rnf227 Nadsyn1 Adh5 Snx25 Cnnm4 Prpsap2 Triap1 Adtrp
Wdr53 Spry2 Gtf3c6 Rnf182 Fndc4 Clptm1l Pomp Nedd4 Srsf11 Prlr Efemp2 Zbtb8a Pip4k2c Lmnb1 Sbno2 Rtkn2 Stra8 Fam222b Zfp35 Ankrd13b Chchd2l2 Smyd5 Btbd8 Smarcad1 Il4ra
Ap5s1 Etv6 Rflnb Shisal2b Chmp5 Hdac7 Cutc Epm2a Rasgef1b Gm5134 Zmat3 Fam187b Per3 Thsd1 Aco1 Gps1 Gm5113 Osbpl8 Stxbp1 Gpank1 Pdgfa Tasor2 Ghitm Cd1d1 Sir2l1
Mcc Daglb Unc13d Pak6 Prokr1 Ntmt1 Vim Ctdnep1 Nrsn1 Lrba Popdc1 Arfrp1 Trim37 Mrps16 Apmap Atoh7 Atp7b Etfa Ripply1 Adcy9 Zfp260 Crygn B3gnt5 Fem1a Asxl2
Rab33b Vamp8 Armc5 G0s2 Gas6 Niban1 Mfsd2b Misfa Rorb Tnpo1 Cryl1 Psmd5 Anxa9 Kcnq4 Cdk1 Tsr1 Hcn1 Slc39a5 AU018091 Phf7 Ubd Atp12a Ifitm5 Golim4 Rcor3
Fcor Smim12 Il17rb Cidec Sec61a2 Sdc2 Psmc3 Mpp7 Mars2 Kidins220 Ska1 Cadm4 Dnajc6 Orm1 Afg2a Defb42 Tgfb3 Esrrb Alyref Phkg1 Ppil6 Dcaf12 Pttg1 Slc25a26 Ppard
Zfp592 Ins2 Tnk1 Cstf3 Rasa4 Cldnd1 Vti1b Chrne Tomm20l Ppm1l 6820408C15Rik Nsmce4a Pkn2 Copg2 Colgalt1 Cecr2 Pcbp4 Gm6871 Sumo1 Tigd3 Slc25a27 Lhfpl2 Smap2 Slc44a2 Ptgfrn
Usp16 Mbnl1 D430041D05Rik H2ac6 Hyal1 Abr Trit1 Them7 Fhl1 Grpel2 Dnaaf1 Sys1 Tomm70a Tmem235 Trarg1 Kirrel3 Pltp Sec22b Pde1b Scmh1 Spsb4 Parp2 Tti1 Zfp62 Sars1
Ssrp1 Schip1 Zcchc4 Gemin8 Pou2af3 Rps7 Tmem181a Arhgap25 Wrn Ilkap Camk2n2 Septin5 Usp49 Syf2 Garin1b Cope Brms1 Mettl5 Htr6 Tmem8b Rabif Defb30 Inafm2 Amhr2 Zfp281
Gprc5c Fam167a Rfx7 Hfm1 Zfp747 Exoc4 Faiml Efemp1 Erbb4 Aqr Far1 Slc1a5 Gphr Timcc Gnl1 Slc25a35 Aurkaip1 Cnot7 Meig1 Phf5a Med12l Vamp3 Fam117b Slc35h1 Zfp810
Tmem101 Preb Mlh1 Usp18 Amer1 Jkamp Amz1 Arrdc3 Pdcl3 Osgin2 Dele1 Shisa2 Lig4 Pinx1 Eftud2 Cimip2b Gpr39 Rnf13 Msl3l2 Csde1 Sgcb Mcm10 Noc3l Ipo5 Rbp7
Or10ac1 Dcaf13 Hsdl1 Rtn4rl1 Tmtc1 Gabpb1 Rnf34 Comt Ep300 Mef2c Slc52a2 Ash2l Mpzl2 Tmem54 Zfp788 Tbc1d4 Iars2 Sema3a Scnn1g Idua Il33 Bphl Tmem139 Cyp11a1 Bfar
Wdr81 Ctc1 Tmem258 Arpc3 Epha2 Map3k4 Ttf1 Srsf6 Rfxank Txndc9 Tmem132d Oaf Camk2a Ston1 Uqcrh Plch1 Gdi1 Cideb Pafah1b2 Ypel2 Cd22 Adamts15 Aasdhppt Haus2 Zfp628
Thbs1 Tdrd1 Sptan1 Cactin Pawr Snapc1 Rgs16 Hltf Plaa Atp6v0a1 Sccpdh Prok2 Gpt2 Krtcap2 Bud13 Pter Slc24a3 B3gnt3 Lix1l Lnx2 Ccng1 Letm2 Vkorc1 Ccs Czib
Sub1 Rph3a Tppp3 Cdh15 Hp Ryr1 Prep Tmem123 Thsd7a Dagla Mrpl13 Mvd Traip Frmd8 Dync1i2 Srsf2 F2 Entpd5 Casp8 Smg8 Terf2 Armcx6 Sfrp1 4933406P04Rik Ang
Pnpla6 Hspa1l Neurod4 Mtx2 Bst2 Tex9 Carinh Eif4ebp2 Ccdc57 Ufsp2 Polr2b Ppic Ifrd1 Slc23a2 Dgka Prr11 Pgls Igfbp7 Mtrr Slc44a3 Anp32a Slc43a3 Map3k20 Rrp15 Fbxo5
Llgl2 Ltbp1 Upp2 Adprhl1 Adamts12 Parp9 Thy1 Borcs5 Armcx4 Gnai2 Carnmt1 Sprn Kif9 Prickle2 Mme Paqr4 Cma2 Plekhh3 Klhl22 Comtd1 Rpl27 Etv4 Stk39 Ak3 Myo1c
Arf5 Nfkb2 R3hcc1 Ercc6 Ggt1 Wipf2 Rpl26 Fbxo36 Asb6 Acsf2 Peg12 Adamts9 Zfp114 Akap7 Rcan3 Ube2a Slc45a4 Kcng4 Med6 Gadd45b Kiaa0100 Haghl Acap3 Hectd3 Atp5me
Ddx1 Klhl18 Hsd17b12 Pde12 Sf3b6 Tmem213 Csmd1 Sema4g Cdc20b Casp6 Zbtb44 Nkain3 Dctn1 Tbc1d7 Snx32 Cab39l Ubqln1 Spp1 Hpd Dffb Usp20 Zfp932 Ptgr1 Zfp408 Aox1
Pde4d Aff4 Mdh1b Trmt2b Mapre1 Ror2 Clvs2 Vgll3 Vps51 Ccdc13 Rps17 Nat9 C2 Fem1b Pold2 Arl6ip1 Ephb2 Ifrd2 Ndel1 Ak8 Senp2 Rexo2 Fbxo22 Mitd1 Ube2l3
Gng5 Lgals9 Zc3h3 Ppp1cc H2ac20 Vit Wdfy2 Smpd4 Trim27 Cdc34 Ndufs5 Zfp300 Tle4 Spats2l Mamstr Eif2ak1 Ddhd1 Endog Psmb4 Anxa1 Prrg1 Zfp109 Faap20 Lgr6 Lifr
Tmem184c Igsf9 Arhgef18 Synj2 Mtpn Lrp2 Tuba4a Il13ra2 Foxo6 Zfp444 Amigo3 Cldn3 Or8k22 Zfas1 Gpcpd1 Hdgfl3 Gstm7 Prdx1 Tmem74b Abhd6 Rnft1 Osr1 Man2a1 Asb16 P4ha1
Depdc5 Nek9 Prrt2 Cyp4v3 Ada Lrrn2 Aasdh Hspa8 Kcnn1 Rpl11 Depdc1b Top2b Washc1 Fam13b Ift122 Tango6 Tbl3 Klf7 Itga5 Mrpl21 Dip2b H2ac8 Ccdc74a Mtbp Aldh7a1
Ipo8 Riok2 Foxp4 Smyd3 Rsph3a 3110001I22Rik Zfp248 Fsbp Sap25 Cog7 Hmgcr Cdh26 Tmem248 Cct6b Cog5 Prelid3a Lgi4 Cyp20a1 Bora Cyp2j9 Cchcr1 Zfp37 Zfp82 Antkmt Efcab9
Mettl17 Rap1b Ndufb9 Gpsm3 Timm22 Smg9 Hlf Snrpd3 Tedc1 Pald1 Ypel4 Zfp819 Lyst Rfk Cfap20 Oat Rgs8 Acox3 Pi4kb Igfbp4 Map3k7cl Rheb Psph Clhc1 Dag1
Col18a1 Ankrd55 Rbm4b Ubxn8 Entrep3 Pold1 Tmem117 Vezf1 Il1rl1 Aen Gsta3 Esr1 Rce1 Acot11 Cox7a1 Dmrta2 Tbc1d8b Dclk1 Arid1a Patl1 Wfikkn1 Erlin1 Farp2 Pigb Snrnp35
Wdr38 Sdf2l1 Mrpl30 Polh Vegfb Fermt1 Tubd1 Ccdc32 Efna2 Rcn2 Mbd3 Ebna1bp2 Tcf15 Zfp658 Usp11 Scg3 Txn1 Hrh3 Bok Cavin4 Msmb Gpn3 Bin2 Rcl1 Sh3gl2
Tcp11 Pkdcc Cndp2 Ttc39b Brd10 Syna Susd1 F2r Nsd2 Snx24 Glt8d1 Rfx2 Atg4b Mtx3 Rin2 Ush1c Adamtsl3 Ust Pnpo Stard3nl Mtcp1 Cdr2 Yif1a Vamp5 Col6a2
Orc6 Klhl36 Ddx47 Mutyh Echdc1 Mapk13 Tmx1 G430095P16Rik Ppp2r3d Mrc2 Ly6g6c Emx1 Icam1 Skp2 H2ac21 Crcp Cnot10 Sbno1 Skp1 Wwc2 Phldb3 Pycard Acta2 Mdp1 Ccne2
Eefsec Cenpi Cln6 Cd274 Isg20l2 H1f4 Oxct2a Imp4 Gm5464 Phpt1 Arnt2 Rad51b Prdm4 Morc4 Il17rd Vps39 Ect2l Tc2n Hp1bp3 Wdr44 Prpf18 Pus7 Suco Ccdc63 Lsm7
Tcam1 Stab1 Rhbdl2 Zpbp2 Fen1 Nfix Rims2 Epn2 Rnf25 Tm2d3 Map4k4 Cnga4 Cldn9 4921504E06Rik Nfx1 Timm8a1 Styk1 Rab1a Rhoc Cda Ptgs1 St8sia4 Sdhb Fabp3 Hspa13
Ercc8 Ints4 Prrc2b Slc49a3 Tmem217 Eya1 Pde6a Angel2 Eepd1 Gdnf Thap2 Met Tbc1d20 Pakap Leng1 Gusb Entpd7 Pdgfb Dock3 Tiparp Gstp3 Abhd14b Ca4 Ncbp3 Zfp985
Meltf Ralgapa2 Rmi1 Mgp Acvr1c Tcerg1 Ogfod2 Olfml3 Zfp467 Hsp90ab1 Ap3b1 Manea Alad Spindoc Papolb Bbs4 Isca2 Gm10718 Zfp825 Ccdc43 Sspn Nudcd1 Tubgcp5 Tdrd6 Pex1
Afmid Fcgbp Rpl30 Tmem160 Krr1 Tbp Trank1 Clcn3 Fnbp1l Zfp442 Dusp10 Zfc3h1 Rgs10 Lipg Usp13 Arl1 Zbtb38 Nod1 Mllt10 Eef1d Zkscan3 Phrf1 Nras Ndufa3 Suclg2
L3hypdh Garem1 Il4i1 Tmem217b Ebag9 Ppp4r2 Pex7 Itgal Rprd1a Naprt Myo5c Lztfl1 Phf8 Cyba Syngr4 Atg2b Pm20d1 Dpp9 Cobl Sik1 Scrib Tsen54 Sulf1 Ccdc88c Lrrc28
Epc2 Psme2 A730049H05Rik Tnks2 Cops7a Faf2 Ctnnbip1 Grip1 Slc33a2 Hs2st1 Ndufb11 Zc4h2 Zfp354a Slc22a4 Ccdc126 Ube3c E2f5 Zmynd19 Plk4 Casq1 Phf10 Nr2c1 Ap1m2 Tbc1d13 Cdk10
Fam32a Fimp1 Tmem19 Plcxd2 Glb1 Eloc Sec14l1 Slc60a2b Ppil1 Exoc7 Hsd17b1 Rad9a Sdhaf4 Ddb2 Vma12 Gtpbp4 Slc35e1 Efnb3 Cdca7 Sema5a Dynlt2b Slc67a1 Apobr Cacna2d2 C1ql1
Diaph3 Acbd7 Akna Snx13 Lrrc34 Tuba8 H1f10 Efnb2 Enc1 Fancf Zfp704 Elac2 Zfp202 Smim22 Tsen15 Ptchd4 Fam161a Zfp277 Oxtr Lrrc47 Tomm20 Vstm5 Cfap65 Gdap2 Sapcd2
Tbx3 Rrp9 Ube2l6 Tbccd1 Lrfn2 Nab1 Armcx5 Tcea1 Gba2 Cd9 Fndc10 Lrrc14b Sephs2 Arhgap32 Artn Dnajb9 Flnc Eif5a2 Trmt10a Lgalsl Pafah2 Hoxc5 Zcchc10 C1qtnf3 Nalf1
Fbxo45 Phf1 Crybb3 Akt2 H1f2 Abcf3 Btbd2 Fzd3 Ndufb11b Retreg3 Frrs1 Kcnk5 Tfb2m Ccnd3 2610021A01Rik Mepce Cfap53 Cracdl Haspin Nup93 Rnf24 Ctbp1 Gpr107 Rpl10l Rpusd3
Dynll1 Atxn2l Jmjd1c Rapgefl1 Tm4sf1 Bbs1 Edc3 Nfyc Ca5a U2af1l4 Scarb1 Ackr4 Pdxp Marf1 Nqo1 Smyd4 Snrpa1 Traj27 Arl4a Wdr35 Cpt2 Hells Calhm2 Npr1 Ksr2
Hsdl2 Wdr6 Atf3 Opa3 Tmem220 Slc22a17 Eif4a3 Bap1 Adcy6 Ogfr Hoxb2 Lmf1 Ctsd Aktip Spag9 Prrt3 Ccdc191 S100a16 Fkbpl Fgf4 Sirt7 Smchd1 Zc3hc1 Mroh7 Zbtb47
Adgrb1 Snx29 Septin10 Tox2 Gipc1 Masp2 Nubp1 Cyct Gabarapl1 Serf2 Haus4 Maneal Hpse Pycr3 Esp8 Ppp1r42 Rab39a Ubr2 Sdcbp2 Mag Uxs1 Pigc Stxbp3 Eral1 Saxo2
Snapc3 Bub1b Snip1 Pex6 Hfe Hsf2 Zfp316 Cacng3 Mctp1 Gatad2a Pofut1 Tnni3 Slu7 Zfp36 Aldh3a2 Sall2 Zzz3 Prr19 Hif1an Tyw2 Plp2 Anxa5 Tubb5 Pxt1 Espn
Rab44 Eya4 Akr1a1 Slc61a1 Tnfrsf1b Kif13b Nfxl1 Ttc41 Emc6 Atg2a Pcdh7 Sh3glb1 Mmgt2 Zranb1 Serpina3i Pold4 Adi1 Itga1 Arhgap9 Tpra1 Slc30a6 Apbb1 Esco1 En2 Cntrl
Treml2 Dnah17 Hgf Prss21 Zbtb25 Rybp Aqp3 Zfp661 Sfmbt2 Cwc22 Ccdc51 Gpr75 Gm26566 Trim69 Pinlyp Ptpn21 Prss41 Clps Plec Vgll2 Ddx3y Mrps2 Pcx Ssc4d Atg3
Rps28 Ctps2 Zfp128 Mettl18 Foxa2 Cadm3 Edil3 Tcte2 Alms1 Elf1 Dusp19 Nelfa Cnot3 Rnf144b Mindy1 Cyld Pwwp2b Adss1 Dclre1c Wnt3a B4galt3 Zfp972 Zfp516 Gemin4 Ppp1r15b
Jade3 Dip2a Acot7 Hmox1 Atp6v0e Uqcc5 Mrfap1 Nme6 Tmbim6 6330409D20Rik AW551984 Mipol1 Gm49342 Phactr3 Pcdhgb2 Dctn6 Tiprl Ascc1 Ing3 Plppr3 Fmc1 Ranbp2 Frmpd1 Lamtor3 Dnajc25
Gmds Hs6st3 Adck2 Ophn1 Pon2 Aldh1a3 Gm27029 Sowahb Gk D330020A13Rik Phc2 Tbrg1 Cep97 Fmn1 Nkx2-5 Sct Zfand5 Ift46 Pmp22 Nol11 Jam2 Gm20604 BB014433 Mapk14 Dpysl3
Brca1 Arhgap39 Fuz Abcg4 Chn2 Zfp296 Vwa5b2 Ppm1j Hps4 Hsp90aa1 Phlda2 Mroh2a Ntan1 Adh4 Hcn2 Fhl3 Tmem95 Slco1b2 Zhx1 Znhit6 Elp2 Slc22a21 Cdan1 Card19 Gyg1
